Relations of Homo sapiens TMIE in MSigDB transcription factor motif sets, through Pathway Commons

TMIE has its expression controlled by ETS2; HNF1A; MAZ; MEIS1; POU1F1; POU6F1; RFX1.